Organism: Caenorhabditis elegans
Source: Gene Ontology annotations
Aspect: cellular component
Evidence codes: IDA direct assay; IEA electronic annotation

Genes annotated directly (11):
- dyn-1 (Dynamin): located in, IDA PMID:16740477
- epn-1 (ENTH domain-containing protein): located in, IDA PMID:23861060
- gskl-1 (Protein kinase domain-containing protein;Putative serine/threonine-protein kinase gskl-1): located in, IDA (part of sperm) PMID:35635101; IEA
- gsp-3 (Serine/threonine-protein phosphatase PP1-gamma): located in, IDA (part of sperm) PMID:22042574; IEA
- gsp-4 (Serine/threonine-protein phosphatase PP1-delta): located in, IDA (part of sperm) PMID:22042574; IEA
- msd-1 (MSP domain-containing protein): located in, IDA (part of sperm) PMID:15975936
- msd-2 (MSP domain-containing protein): located in, IDA (part of sperm) PMID:15975936
- msd-3 (MSP domain-containing protein): located in, IDA (part of sperm) PMID:15975936
- msd-4 (MSP domain-containing protein): located in, IDA (part of sperm) PMID:15975936
- piki-1 (Phosphatidylinositol 3-kinase piki-1): located in, IDA PMID:22272187
- spe-9 (Sperm transmembrane protein 9): located in, IDA PMID:15282160

Genes annotated directly: located in, IEA (51):
- C09H5.7 (Serine/threonine-protein phosphatase)
- C36H8.1 (Major sperm protein)
- F25B3.4 (Serine/threonine-protein phosphatase)
- F52H3.6 (Serine/threonine-protein phosphatase)
- F58A6.9 (MSP domain-containing protein)
- msp-10 (Major sperm protein 10/36/56/76)
- msp-113 (Major sperm protein 19/31/40/45/50/51/53/59/61/65/81/113/142)
- msp-142 (Major sperm protein 19/31/40/45/50/51/53/59/61/65/81/113/142)
- msp-152 (Major sperm protein 152)
- msp-19 (Major sperm protein 19/31/40/45/50/51/53/59/61/65/81/113/142)
- msp-3 (Major sperm protein 3)
- msp-31 (Major sperm protein 19/31/40/45/50/51/53/59/61/65/81/113/142)
- msp-32 (Major sperm protein 32)
- msp-33 (Major sperm protein 33)
- msp-36 (Major sperm protein 10/36/56/76)
- msp-38 (Major sperm protein 38)
- msp-40 (Major sperm protein 19/31/40/45/50/51/53/59/61/65/81/113/142)
- msp-45 (Major sperm protein 19/31/40/45/50/51/53/59/61/65/81/113/142)
- msp-49 (Major sperm protein 49)
- msp-50 (Major sperm protein 19/31/40/45/50/51/53/59/61/65/81/113/142)
- msp-51 (Major sperm protein 19/31/40/45/50/51/53/59/61/65/81/113/142)
- msp-53 (Major sperm protein 19/31/40/45/50/51/53/59/61/65/81/113/142)
- msp-55 (Major sperm protein 55/57)
- msp-56 (Major sperm protein 10/36/56/76)
- msp-57 (Major sperm protein 55/57)
- msp-58 (MSP domain-containing protein)
- msp-59 (Major sperm protein 19/31/40/45/50/51/53/59/61/65/81/113/142)
- msp-63 (Major sperm protein 63)
- msp-64 (Major sperm protein 19/31/40/45/50/51/53/59/61/65/81/113/142)
- msp-65 (Major sperm protein 19/31/40/45/50/51/53/59/61/65/81/113/142)
- msp-74 (MSP domain-containing protein)
- msp-76 (Major sperm protein 10/36/56/76)
- msp-77 (Major sperm protein 77/79)
- msp-78 (Major sperm protein 78)
- msp-79 (Major sperm protein 77/79)
- msp-81 (Major Sperm Protein)
- pph-1 (Serine/threonine-protein phosphatase)
- shn-1 (Protein shank)
- spe-47 (Major sperm protein)
- T16G12.7 (Serine/threonine-protein phosphatase)
- Y116A8A.2 (Major sperm protein)
- Y116A8A.7 (Major sperm protein)
- Y48B6A.5 (Major sperm protein)
- Y50E8A.2 (Major sperm protein)
- Y53C10A.15 (Major sperm protein)
- Y59E9AR.1 (Major sperm protein)
- Y59E9AR.7 (Major sperm protein)
- Y59H11AM.1 (Major sperm protein)
- ZK1248.17 (MSP domain-containing protein)
- ZK1248.4 (MSP domain-containing protein)
- ZK354.9 (Serine/threonine-protein phosphatase)

Further genes annotated to more specific terms (4):
ced-1, fer-1, rab-11.2, spe-41

GO term: pseudopodium
A temporary protrusion or retractile process of a cell, associated with flowing movements of the protoplasm, and serving for locomotion and feeding.
Identifier: GO:0031143
Synonyms: pseudopod; pseudopodial protrusion
Parent terms: is a plasma membrane bounded cell projection
Child terms with annotated genes: pseudopodium membrane (4)
